Gene list: GOBP_HOST_MEDIATED_MODULATION_OF_INTESTINAL_MICROBIOTA_COMPOSITION
Species: Mus musculus
Database: MSigDB 2026.2.Mm, GO biological process
Description: host-mediated modulation of intestinal microbiota composition
Exact source: GO:0048874

Members (11):
- Asb3 (ankyrin repeat and SOCS box-containing 3)
- Card9 (caspase recruitment domain family, member 9)
- Cx3cr1 (C-X3-C motif chemokine receptor 1)
- Epg5 (ectopic P-granules 5 autophagy tethering factor)
- Lrrc19 (leucine rich repeat containing 19)
- Muc2 (mucin 2)
- Napepld (N-acyl phosphatidylethanolamine phospholipase D)
- Nlrp6 (NLR family, pyrin domain containing 6)
- Nod2 (nucleotide-binding oligomerization domain containing 2)
- Sprr2a1 (small proline-rich protein 2A1)
- St6galnac1 (ST6 (alpha-N-acetyl-neuraminyl-2,3-beta-galactosyl-1,3)-N-acetylgalactosaminide alpha-2,6-sialyltransferase 1)
